enhanced S-cone syndrome 2
Rattus norvegicus, Rat Genome Database disease ontology annotations

A retinal disease that is characterized by an increased number of cones in the retina, primarily those expressing S-cone opsins that has material basis in compound heterozygous and homozygous mutation in the NRL gene on chromosome 14q11.

Identifier: DOID:0061232
Synonyms: ESCS2
Parent terms: is a enhanced S-cone syndrome
Evidence codes: ISO sequence orthology

Genes annotated directly (1):
- Nrl (neural retina leucine zipper): ISO from OMIM; ISO from ClinVar PMID:11694879
